# C1orf220

Organism: Homo sapiens
Source: miEAA, miRTarBase mature

microRNAs (22):
hsa-miR-1913, hsa-miR-1976, hsa-miR-324-3p, hsa-miR-331-5p, hsa-miR-4313, hsa-miR-4660, hsa-miR-4678, hsa-miR-4722-3p, hsa-miR-4731-5p, hsa-miR-5089-5p, hsa-miR-512-3p, hsa-miR-548e-5p, hsa-miR-556-5p, hsa-miR-5589-5p, hsa-miR-619-5p, hsa-miR-646, hsa-miR-6506-5p, hsa-miR-6727-3p, hsa-miR-6736-3p, hsa-miR-6747-3p, hsa-miR-6758-3p, hsa-miR-6807-5p
